Organism: Mus musculus
Source: Enrichr library KOMP2 Mouse Phenotypes 2022
Set type: genes associated with a phenotype
Resource: https://www.mousephenotype.org/

Genes (34):
Mindy1, Strbp, Mybpc3, Mtarc2, Gna11, Pde6b, Prkab1, Duoxa2, Hr, Wac, Gimap6, Vat1l, Ppp3ca, Trpc3, Setd1b, Phex, Sfpq, Gdap2, Ush1c, Mysm1, Usp54, Myo6, Mib2, Izumo1r, Col1a2,
Cisd2, Chd9, Cyba, Slc38a10, Celsr1, Col4a3, Cgas, Fbn2, Nrgn

Gene list: Decreased Circulating Amylase Level (MP:0008805)
